# autosomal dominant nonsyndromic hearing loss

Organism: Homo sapiens
Source: GenCC gene-disease validity submissions

Genes (55):
- ACTG1 (actin gamma 1): supportive (autosomal dominant, Orphanet) PMID:20301607 PMID:24148127
- DMXL2 (Dmx like 2): supportive (autosomal dominant, Orphanet) PMID:27657680
- MYO1C (myosin IC): supportive (autosomal dominant, Orphanet) PMID:19027848 PMID:24148127
- SCD5 (stearoyl-CoA desaturase 5): limited (autosomal dominant, ClinGen) PMID:31972369
- SIX1 (SIX homeobox 1): supportive (autosomal dominant, Orphanet) PMID:20301607
- LMX1A (LIM homeobox transcription factor 1 alpha): definitive (autosomal dominant, ClinGen) PMID:10693804 PMID:23226461
- GJB6 (gap junction protein beta 6): supportive (autosomal dominant, Orphanet) PMID:20301607 PMID:24148127
- COCH (cochlin): supportive (autosomal dominant, Orphanet) PMID:20301607 PMID:24148127
- MYO6 (myosin VI): supportive (autosomal dominant, Orphanet) PMID:20301607 PMID:24148127
- MAP1B (microtubule associated protein 1B): supportive (autosomal dominant, Orphanet) PMID:33268592
- COL11A2 (collagen type XI alpha 2 chain): supportive (autosomal dominant, Orphanet) PMID:20301607 PMID:24148127
- P2RX2 (purinergic receptor P2X 2): supportive (autosomal dominant, Orphanet) PMID:20301607 PMID:23345450
- TECTA (tectorin alpha): supportive (autosomal dominant, Orphanet) PMID:20301607 PMID:24148127
- SLC17A8 (solute carrier family 17 member 8): limited (autosomal dominant, Labcorp Genetics (formerly Invitae)) PMID:11115382 PMID:18215623; supportive (autosomal dominant, Orphanet) PMID:20301607
- GSDME (gasdermin E): supportive (autosomal dominant, Orphanet) PMID:20301607 PMID:24148127
- ESPN (espin): supportive (autosomal dominant, Orphanet) PMID:15930085
- KCNQ4 (potassium voltage-gated channel subfamily Q member 4): supportive (autosomal dominant, Orphanet) PMID:20301607 PMID:24148127
- MYH14 (myosin heavy chain 14): supportive (autosomal dominant, Orphanet) PMID:20301607 PMID:24148127
- CCDC50 (coiled-coil domain containing 50): supportive (autosomal dominant, Orphanet) PMID:20301607 PMID:24148127
- USP48 (ubiquitin specific peptidase 48): supportive (autosomal dominant, Orphanet) PMID:34059922
- EYA4 (EYA transcriptional coactivator and phosphatase 4): supportive (autosomal dominant, Orphanet) PMID:20301607 PMID:24148127
- CENPP (centromere protein P): supportive (autosomal dominant, Orphanet) PMID:36071244
- MYH9 (myosin heavy chain 9): supportive (autosomal dominant, Orphanet) PMID:20301607 PMID:24148127
- PTPRQ (protein tyrosine phosphatase receptor type Q): supportive (autosomal dominant, Orphanet) PMID:29309402
- ABCC1 (ATP binding cassette subfamily C member 1 (ABCC1 blood group)): limited (autosomal dominant, ClinGen) PMID:31273342; supportive (autosomal dominant, Orphanet) PMID:31273342
- KITLG (KIT ligand): supportive (autosomal dominant, Orphanet) PMID:26522471
- WFS1 (wolframin ER transmembrane glycoprotein): supportive (autosomal dominant, Orphanet) PMID:20301607 PMID:24148127
- TRRAP (transformation/transcription domain associated protein): supportive (autosomal dominant, Orphanet) PMID:31231791
- HOMER2 (homer scaffold protein 2): supportive (autosomal dominant, Orphanet) PMID:25816005
- TJP2 (tight junction protein 2): limited (autosomal dominant, Ambry Genetics); supportive (autosomal dominant, Orphanet) PMID:20301607 PMID:24148127
- TMC1 (transmembrane channel like 1): supportive (autosomal dominant, Orphanet) PMID:20301607 PMID:24148127
- DIAPH3 (diaphanous related formin 3): supportive (autosomal dominant, Orphanet) PMID:20624953
- DIABLO (diablo IAP-binding mitochondrial protein): supportive (autosomal dominant, Orphanet) PMID:21722859 PMID:24148127
- SLC44A4 (solute carrier family 44 member 4): supportive (autosomal dominant, Orphanet) PMID:28013291
- TBC1D24 (TBC1 domain family member 24): supportive (autosomal dominant, Orphanet) PMID:24729539 PMID:24729547
- MACF1 (microtubule actin crosslinking factor 1): limited (autosomal dominant, Ambry Genetics)
- CD164 (CD164 molecule): moderate (autosomal dominant, ClinGen) PMID:26197441 PMID:35254497; supportive (autosomal dominant, Orphanet) PMID:26197441
- NCOA3 (nuclear receptor coactivator 3): limited (autosomal dominant, PanelApp Australia) PMID:33326993
- COL11A1 (collagen type XI alpha 1 chain): moderate (autosomal dominant, ClinGen) PMID:15141750 PMID:30245514; supportive (autosomal dominant, Orphanet) PMID:30245514 PMID:33605226
- PDE1C (phosphodiesterase 1C): supportive (autosomal dominant, Orphanet) PMID:29860631; limited (autosomal dominant, ClinGen) PMID:29860631 PMID:34556655
- POU4F3 (POU class 4 homeobox 3): supportive (autosomal dominant, Orphanet) PMID:20301607 PMID:24148127
- MCM2 (minichromosome maintenance complex component 2): supportive (autosomal dominant, Orphanet) PMID:26196677
- MYO7A (myosin VIIA): supportive (autosomal dominant, Orphanet) PMID:20301607 PMID:24148127
- GJB3 (gap junction protein beta 3): supportive (autosomal dominant, Orphanet) PMID:20301607 PMID:24148127
- ATP2B2 (ATPase plasma membrane Ca2+ transporting 2): definitive (autosomal dominant, ClinGen) PMID:9668038 PMID:20826782
- PLS1 (plastin 1): supportive (autosomal dominant, Orphanet) PMID:30872814 PMID:31397523; moderate (autosomal dominant, ClinGen) PMID:25124451 PMID:30872814
- TNC (tenascin C): supportive (autosomal dominant, Orphanet) PMID:23936043
- CRYM (crystallin mu): supportive (autosomal dominant, Orphanet) PMID:24148127
- OSBPL2 (oxysterol binding protein like 2): supportive (autosomal dominant, Orphanet) PMID:25077649
- ATP11A (ATPase phospholipid transporting 11A): moderate (autosomal dominant, ClinGen) PMID:35278131 PMID:36300302; supportive (autosomal dominant, Orphanet) PMID:35278131
- GJB2 (gap junction protein beta 2): supportive (autosomal dominant, Orphanet) PMID:20301607 PMID:24148127
- CEACAM16 (CEA cell adhesion molecule 16, tectorial membrane component): supportive (autosomal dominant, Orphanet) PMID:21368133
- MIR96 (microRNA 96): supportive (autosomal dominant, Orphanet) PMID:20301607 PMID:24148127
- RIPOR2 (RHO family interacting cell polarization regulator 2): limited (autosomal dominant, ClinGen) PMID:24958875 PMID:27269051
- GRHL2 (grainyhead like transcription factor 2): supportive (autosomal dominant, Orphanet) PMID:20301607 PMID:24148127

Shown not to apply (1):
- MYO1C : disputed evidence (autosomal dominant, ClinGen) PMID:12486594 PMID:19027848

Identifier: MONDO:0019587
